# PMC9755837-Table 1.xls-Diff Data Cvs WT Down-Annotation

Organism: Homo sapiens
Source: Enrichr library Rummagene signatures
Set type: gene sets mined from supplementary tables of open-access papers
Resource: https://rummagene.com/

Labelled down (886):
GRTP1, WHR1, TCEA3, BICD2, NEK7, SPOCK2, STIMATE, UGT2B11, ANKRD16, KLF15, MACO1, MKI67, QPCTL, PHF6, ATP5MC3, GORAB, GRHL1, BRDT, CLSPN, HNRNPU, NUP35, TEX10, BUD23, CCNB3, ALDH4A1,
KIAA0586, CALM1, TNFRSF10D, QTRT1, POLR3G, ATM, BCAP31, CHD1, RAVER2, DCAF1, CRY2, PTGR3, TCEA1, AGPS, GLUD1, SMPDL3B, TUBB, SLC13A5, SLC38A10, MSMO1, MTM1, SERPINC1, AP2M1, CAPN1, ASCC3,
BCCIP, ZWILCH, PAQR3, USP7, EPAS1, SLCO1B1, IMP3, PRKAR2B, SERPINA1, HSD17B2, TBC1D8B, RAB11FIP1, FBXO4, TMEM135, TOMM70, PES1, ODF2, TUT4, LAPTM4B, GABRA4, SMC3, PIP, CNOT11, TIMM21, MIMS1,
SARDH, CNTLN, FERMT1, GDF11, ACAT1, GUF1, TGFBR3, SLC16A3, GOLGA4, SET, SSR1, FAAP20, NCAPH2, GLUD2, CEP76, MRPS25, PHGDH, TCERG1, TFDP1, ST6GALNAC6, PEG10, PSMC2, TYW3, SSX2IP, H2BC5,
PABPC3, BPHL, AGTR1, SYNCRIP, PKIA, ECHDC3, CTH, SYAP1, UGT2B10, AIMP1, ZDHHC3, ZWINT, CHD9, KIAA2013, MEI1, METRN, ZNF326, ORC2, FASN, DMD, RCN2, CENPA, PPA1, PCYOX1L, AGO4,
RBL1, ADGRD1, PRMT3, RABEPK, ATL2, FAM199X, SLC27A2, DLK1, LMNB1, H2AC8, NUP50, CEP57, CCT2, TRIM14, TMPO, DNMBP, CPB2, CDKN2C, FKTN, SDC2, OR10AD1, CDCA3, EIF4E, REPS2, P3H3,
H2BC11, CCDC51, RBM12, PGP, KAT8, CLINT1, CREB3L2, CENPE, SLC35A3, SNX25, SPTY2D1, POLR1A, MAP3K4, AK2, CMSS1, CDKN3, PRKD1, DRC8, RPE, F11R, CWF19L1, ANXA6, PPM1K, RBM41, PI4KB,
BORA, CLDN12, RRAD, AP4S1, COQ8A, DTWD1, VPS26A, STC2, ZNF263, CD38, GRK3, L2HGDH, SLC25A40, SAT1, AP3S1, IGSF1, S1PR1, EFNA5, LGI3, ZNF107, MAT2A, RCHY1, RPS6, NID1, ZC3H14,
MCEE, RRS1, PBK, ZFHX4, SERPINA7, KIF14, CDCA7, PAXBP1, FKBP10, SLC4A7, ANO7, DDX50, LARP1, PRR15L, AP1G1, ATG4C, SFXN2, ZMYND11, D2HGDH, LRRC8B, FPGT, ATP6V0A2, TRPM6, TMEM177, PYROXD1,
CEP20, SCFD2, DPY19L4, RAD51AP1, CTHRC1, LRRC58, SLC25A15, SNX10, CDC25A, PLEKHA8, RBM14, DEF8, ABCA1, DCK, UBAP2L, TSPAN5, STON1, COG3, RAB23, ERMARD, TMEM97, CNPY3, ZNF609, VAMP4, TMEM243,
ASB4, FBXL4, FAM3C, SAAL1, PTTG3P, PRELID2, KIF23, TBCE, ING5, BZW1, NDC80, MBTD1, DENND5B, CFAP97, RTL6, ASF1A, XBP1, PRKN, HACL2, TMEM263, NCAPH, QSOX1, UNG, PFKFB4, RBM26,
PTTG2, ACACA, PRLR, LGSN, MTARC1, PPP6C, SETSIP, GATM, NSD2, ST7, ILF3, RPRD1A, GEMIN5, RTKN, NF1, MMAB, HMGA2, VAV3, CCDC88A, LANCL1, KNG1, MGAT4A, CNOT2, FXN, ZBTB10,
STMN3, LGALS2, HNRNPA3, ITGA6, MAN1A1, GTSE1, PLTP, GFM2, GCDH, DNAJC13, FAM117B, ACVR1B, RTN3, CEP120, SLC4A1AP, DEPDC1B, SLCO4C1, PHF14, ST3GAL6, SLFN12L, SF3A3, RDH10, GULP1, PCGF2, ZNF208,
ENPP3, QSER1, ABCB10, STON1-GTF2A1L, AGPAT5, LMLN, PLA2G7, PDXDC1, MRPS30, FAM50B, KIF5B, MATR3, UBE2J1, FAM120A, FAM110A, RCC2, AMZ2, PDXDC2P, CNOT6, CENPF, KPNA1, EID1, TCEAL8, CBFB, NUDT16,
TDRP, GFRA1, E2F8, KLHDC10, CYRIA, CCNG1, SLC27A1, TBC1D31, MRFAP1, NOL8, LRRC61, CSTF2, CCNA2, ORMDL3, UBL4A, NUDT21, SDAD1, POLR1F, IK, SACK1D, CPE, ATF1, TMEM168, SRSF6, VASH2,
PIF1, PABPC1, MET, RNASE4, PPIP5K2, THRB, MRPL30, HNMT, ANO10, PRKACB, MED10, PRPF40A, SLC25A37, GNS, ESPL1, TMEM117, MCCC2, SIRAL2, BTBD1, SREBF1, SHLD2, MDH1, HAL, SEMA6B, CAPRIN1,
HNRNPA0, CCDC184, ECT2, PIMREG, ARL6IP4, GPC2, ZNF91, SETD6, LRRC26, ARMC8, CDK17, SLCO1B3, CDH17, ATAD3C, SMC4, CLK3, WWOX, RWDD1, HMGB3, MCM9, CHRNB1, HSP90AB1, CAT, TJP2, SFPQ,
SLCO1B7, TSEN15, LTN1, UFM1, CDC5L, IFIT1, NR2C2, CA2, VAMP3, FH, MEN1, LRP11, UPF3A, EML6, UCHL5, SLC30A7, USP10, NKRF, DDC, FOXN4, ILF2, ABHD17B, IER3IP1, RBM14-RBM4, TUSC2,
HEY1, CENPK, LRCH3, ERAL1, ADGRL1, PSRC1, CARNMT1, SRPK1, SLC29A1, DPYD, HADH, CDO1, CTSK, TRIB3, H2BC13, PLEKHA5, CCT4, RBP1, IMMP1L, TXLNG, DNAJB11, FASTKD3, FDPS, CPOX, GLYR1,
PPP4R3B, SLC35D4, RASSF8, NAALAD2, DHX33, LMBR1, NTF3, ZNF260, DGCR8, TIPE1, UGT2B7, SLFN12, GPT2, AHSG, NDRG2, FADS1, LMAN1, HLTF, CBS, EME1, SUPT3H, PPP2R5E, CEP70, CHRNA5, ITIH2,
DHX8, NHLH2, NUP43, HDGFL2, FIP1L1, COQ5, TMEM268, XPO1, TOP1MT, RAD54B, TAF5, ANP32E, TCAIM, NASP, MSH2, NRARP, ROCK1, PPP6R2, TIMMDC1, HDAC8, ACAD8, PXYLP1, ATAD3A, RASEF, XYLT2,
SMARCB1, INSIG1, BCAT1, ACTR3B, CD276, UTP15, NTHL1, MTUS1, ERLIN1, CES2, TNFRSF10C, AURKB, TOP2A, PTCD3, DCAF7, CD46, PCSK9, TCTN3, CCDC86, DDX41, MPC1, KIF15, AGT, DUT, F5,
PCOLCE, SLC16A10, CSDE1, PLPPR1, NAE1, COA4, DDX21, PELI1, EIF2AK1, CNTRL, SUCLG1, BRIX1, IKBIP, NKAPD1, RNF149, SNAPC5, NOP16, VPS13B, FNDC3A, CDC42EP5, TDP2, ETV1, CKAP5, EXOSC9, STYX,
PLK1, RABL3, YKT6, ACSF2, RND2, RFX7, COPS2, DLG1, CEP85, DLGAP5, CUL5, ZNF655, ARHGAP11A, ACSL3, ACAD9, RILPL2, TOP1, CHN2, ESCO2, PRDX3, C4BPA, CDHR3, TMEM200A, HSP90AB3P, MANEA,
LYPLA2, ABHD10, NR6A1, DDX5, BAG4, UBAC2, MRPL48, FKBP11, ITGB3BP, MLXIPL, VPS26B, MBOAT4, TBC1D12, SMARCA5, MVK, USP48, FGFR1, YARS1, SOAT1, TG, NEK2, LPCAT3, POLI, ELP4, AASDHPPT,
CARS2, SRSF2, SGPL1, PTCH2, CCR6, RTKN2, EIF4EBP2, POLR3H, LETM1, NUBPL, AAGAB, DNMT1, CNNM3, PRCP, ABCB4, ZNF764, ATAD3B, CRK, VAC14, MDN1, EXOSC2, TNIK, FAM162A, PXK, RBM19,
SUN2, CYP4F3, ARL4D, PMS2, FNBP1L, WDR54, SIMC1, CERS5, AGXT2, IDH1, ZNF623, GAS2, ARF1, TNK2, EPS15, H2AC4, ALKBH5, RBAK, INTS8, ECHDC2, COCH, GLO1, CYP51A1, WDR12, ATP10D,
TNFRSF10A, MED28, SMCHD1, KCTD3, PCTP, MTRR, UGT2B15, TNFSF4, RPL6, KNL1, NCAPD2, RPEL1, SIGMAR1, MYH10, CS, CDC45, RCOR2, NUFIP2, PRPF19, POU2AF3, ELK4, FAM185A, PLEKHA8P1, CDC7, RSRP1,
DCUN1D1, PNCK, KCNC1, RBM25, ZNF518A, SMARCE1, HMGN3, UGT2B4, MIPOL1, COL9A3, NRF1, SAP30, RAPH1, UQCC1, TSPAN13, KANK4, PDGFRA, PLA2G4A, AKAP7, CILK1, PRP4K, ZNF729, AQR, GTF3C2, MRFAP1L1,
CDC27, ACLY, FAM216A, MTR, GPAM, ZNF136, MAD2L2, ANTXR2, POU2F1, PRIM1, ZNF536, BANF1, UNC50, PDXP, NAGS, SQLE, MCM3AP, PLPP7, EML4, PAX6, MYG1, BCKDHA, CCDC47, ADK, GNG4,
DEK, DPY19L3, FAM111A, NPTX2, EIF2B3, RACGAP1, PGM1, AASS, KDM5B, RHBDD2, SPDL1, YIF1B, RFXAP, TXNDC11, ARL13B, SLC19A2, MRE11, SLC41A3, MLEC, NEIL3, DENND4B, ANAPC7, MRPL46, UGT2B28, NLE1,
MYCBP2, IFIT1B, ARG1, GFI1B, SNX5, EXOSC7, MUC15, LYSMD2, PPP1R1C, MICOS13, DNAJC21, CA5A, H1-0, ING1, MSANTD4, HOXD8, CCAR1, CDK8, TMEM192, IQCE, SYTL1, RDM1, FANCD2, BTAF1, CKB,
CCDC138, CCDC71, SKP2, MAPK12, CORO2A, DIPK1B, KAT2A, NUS1, TFDP3, PDK1, LOX, STX2, ELOVL6, CAMK1, TNFRSF25, PPIL3, H1-10, TARS3, GTF2H3, USP13, TBK1, LIG3, SLC26A2, EDARADD, ATP2A2,
MGMT, NT5E, ACSM3, NCMAP, ADGRL2, PIPOX, BUB1, GTF3C3, DIAPH1, CENPL, XRCC5, PTTG1, PHF10, FAM234B, NOLC1, TENM2, GALC, S100A9, CLMN, GPHN, ELP2, TNFRSF10B, TTL, NUCB2, CCDC183,
FCSK, MYCN, TRAK2, DZIP1, ACAT2, OSGEPL1, NUP210, PYGL, ZHX2, TRAPPC8, DNAL1, ERI2, BIRC5, PRTG, SF3B3, MTREX, SFXN1, ASPNAT, PSIP1, KIF20B, SEPTIN11, MCMBP, FAM91A1, SH3PXD2A, PIK3R1,
EPSTI1, FAM162B, U2SURP, GAMT, ZNF99, NAP1L4, BBLN, OMA1, UGT2B17, WIPF1, CDCA2

Study: PMC9755837
